Acute Myeloid Leukemia, M1
Homo sapiens, DisGeNET, curated associations

UMLS: C0026998
Class: Neoplastic Process

Associated genes (125):
- FLT3 (fms related receptor tyrosine kinase 3): score 0.52; CTD, ORPHANET; 14 papers
- NPM1 (nucleophosmin 1): score 0.50; CTD, ORPHANET; 6 papers
- IDH1 (isocitrate dehydrogenase (NADP(+)) 1): score 0.32; CTD; 2 papers
- KIT (KIT proto-oncogene, receptor tyrosine kinase): score 0.32; CTD; 0 papers
- KMT2A (lysine methyltransferase 2A): score 0.32; CTD; 2 papers
- MYH11 (myosin heavy chain 11): score 0.32; CTD; 2 papers
- CBFB (core-binding factor subunit beta): score 0.31; CTD; 2 papers
- CD33 (CD33 molecule): score 0.31; CTD; 1 papers
- CEBPA (CCAAT enhancer binding protein alpha): score 0.31; CTD; 3 papers
- GATA2 (GATA binding protein 2): score 0.31; CTD; 2 papers
- IDH2 (isocitrate dehydrogenase (NADP(+)) 2): score 0.31; CTD; 2 papers
- MYC (MYC proto-oncogene, bHLH transcription factor): score 0.31; CTD; 1 papers
- ADCY7 (adenylate cyclase 7): score 0.30; CTD; 1 papers
- ANXA2 (annexin A2): score 0.30; CTD; 1 papers
- ANXA4 (annexin A4): score 0.30; CTD; 1 papers
- ANXA5 (annexin A5): score 0.30; CTD; 1 papers
- ANXA6 (annexin A6): score 0.30; CTD; 1 papers
- FAS (Fas cell surface death receptor): score 0.30; CTD; 1 papers
- AQP9 (aquaporin 9): score 0.30; CTD; 1 papers
- ATP1B1 (ATPase Na+/K+ transporting subunit beta 1): score 0.30; CTD; 1 papers
- BCL2 (BCL2 apoptosis regulator): score 0.30; CTD; 1 papers
- CAPG (capping actin protein, gelsolin like): score 0.30; CTD; 1 papers
- CAPN2 (calpain 2): score 0.30; CTD; 1 papers
- CASP7 (caspase 7): score 0.30; CTD; 1 papers
- RUNX1 (RUNX family transcription factor 1): score 0.30; CTD; 3 papers
- RUNX1T1 (RUNX1 partner transcriptional co-repressor 1): score 0.30; CTD; 2 papers
- RUNX3 (RUNX family transcription factor 3): score 0.30; CTD; 1 papers
- CCND2 (cyclin D2): score 0.30; CTD; 1 papers
- CD9 (CD9 molecule): score 0.30; CTD; 1 papers
- CD44 (CD44 molecule (IN blood group)): score 0.30; CTD; 1 papers
- CDK6 (cyclin dependent kinase 6): score 0.30; CTD; 1 papers
- CEBPD (CCAAT enhancer binding protein delta): score 0.30; CTD; 1 papers
- CNR2 (cannabinoid receptor 2): score 0.30; CTD; 1 papers
- CSF1R (colony stimulating factor 1 receptor): score 0.30; CTD; 1 papers
- CSF2 (colony stimulating factor 2): score 0.30; CTD; 1 papers
- CSF3 (colony stimulating factor 3): score 0.30; CTD; 1 papers
- CST3 (cystatin C): score 0.30; CTD; 1 papers
- CTNNA1 (catenin alpha 1): score 0.30; CTD; 1 papers
- CTSH (cathepsin H): score 0.30; CTD; 1 papers
- CTSZ (cathepsin Z): score 0.30; CTD; 1 papers
- DAPK1 (death associated protein kinase 1): score 0.30; CTD; 1 papers
- DHX15 (DEAH-box helicase 15): score 0.30; CTD; 2 papers
- DNMT3A (DNA methyltransferase 3 alpha): score 0.30; CTD; 0 papers
- LPAR1 (lysophosphatidic acid receptor 1): score 0.30; CTD; 1 papers
- EIF4EBP1 (eukaryotic translation initiation factor 4E binding protein 1): score 0.30; CTD; 1 papers
- ENO2 (enolase 2): score 0.30; CTD; 1 papers
- EPHX1 (epoxide hydrolase 1): score 0.30; CTD; 1 papers
- ERG (ETS transcription factor ERG): score 0.30; CTD; 1 papers
- ETV6 (ETS variant transcription factor 6): score 0.30; CTD; 0 papers
- MECOM (MDS1 and EVI1 complex locus): score 0.30; CTD; 1 papers
- FHL2 (four and a half LIM domains 2): score 0.30; CTD; 1 papers
- FOXO1 (forkhead box O1): score 0.30; CTD; 1 papers
- GFI1 (growth factor independent 1 transcriptional repressor): score 0.30; CTD; 1 papers
- GTF2I (general transcription factor IIi): score 0.30; CTD; 1 papers
- H1-0 (H1.0 linker histone): score 0.30; CTD; 1 papers
- H1-2 (H1.2 linker histone, cluster member): score 0.30; CTD; 1 papers
- HGF (hepatocyte growth factor): score 0.30; CTD; 1 papers
- HOXA9 (homeobox A9): score 0.30; CTD; 1 papers
- HSPB1 (heat shock protein family B (small) member 1): score 0.30; CTD; 1 papers
- ID2 (inhibitor of DNA binding 2): score 0.30; CTD; 1 papers
- JAK2 (Janus kinase 2): score 0.30; CTD; 1 papers
- KRAS (KRas proto-oncogene, GTPase): score 0.30; CTD; 0 papers
- LPP (LIM domain containing preferred translocation partner in lipoma): score 0.30; CTD; 0 papers
- LYL1 (LYL1 basic helix-loop-helix family member): score 0.30; CTD; 1 papers
- MET (MET proto-oncogene, receptor tyrosine kinase): score 0.30; CTD; 1 papers
- MLF1 (myeloid leukemia factor 1): score 0.30; CTD; 0 papers
- MN1 (MN1 proto-oncogene, transcriptional regulator): score 0.30; CTD; 1 papers
- MX1 (MX dynamin like GTPase 1): score 0.30; CTD; 1 papers
- NF1 (neurofibromin 1): score 0.30; CTD; 2 papers
- NRAS (NRAS proto-oncogene, GTPase): score 0.30; CTD; 1 papers
- NTRK3 (neurotrophic receptor tyrosine kinase 3): score 0.30; CTD; 1 papers
- NUP98 (nucleoporin 98 and 96 precursor): score 0.30; CTD; 1 papers
- PDE4B (phosphodiesterase 4B): score 0.30; CTD; 1 papers
- POU4F1 (POU class 4 homeobox 1): score 0.30; CTD; 1 papers
- PTPN11 (protein tyrosine phosphatase non-receptor type 11): score 0.30; CTD; 1 papers
- PVR (PVR cell adhesion molecule): score 0.30; CTD; 1 papers
- NECTIN2 (nectin cell adhesion molecule 2): score 0.30; CTD; 1 papers
- RGS2 (regulator of G protein signaling 2): score 0.30; CTD; 1 papers
- S100A8 (S100 calcium binding protein A8): score 0.30; CTD; 1 papers
- S100A10 (S100 calcium binding protein A10): score 0.30; CTD; 1 papers
- SGK1 (serum/glucocorticoid regulated kinase 1): score 0.30; CTD; 1 papers
- SH3GL1 (SH3 domain containing GRB2 like 1, endophilin A2): score 0.30; CTD; 0 papers
- SPARC (secreted protein acidic and cysteine rich): score 0.30; CTD; 1 papers
- SPI1 (Spi-1 proto-oncogene): score 0.30; CTD; 1 papers
- STAT3 (signal transducer and activator of transcription 3): score 0.30; CTD; 1 papers
- SVIL (supervillin): score 0.30; CTD; 1 papers
- TCEA2 (transcription elongation factor A2): score 0.30; CTD; 1 papers
- TERT (telomerase reverse transcriptase): score 0.30; CTD; 0 papers
- TRH (thyrotropin releasing hormone): score 0.30; CTD; 1 papers
- TRIO (trio Rho guanine nucleotide exchange factor): score 0.30; CTD; 1 papers
- TSC2 (TSC complex subunit 2): score 0.30; CTD; 1 papers
- TUBB2A (tubulin beta 2A class IIa): score 0.30; CTD; 1 papers
- WT1 (WT1 transcription factor): score 0.30; CTD; 2 papers
- PXDN (peroxidasin): score 0.30; CTD; 1 papers
- NUP214 (nucleoporin 214): score 0.30; CTD; 0 papers
- MLLT10 (MLLT10 histone lysine methyltransferase DOT1L cofactor): score 0.30; CTD; 0 papers
- PICALM (phosphatidylinositol binding clathrin assembly protein): score 0.30; CTD; 0 papers
- ASMTL (acetylserotonin O-methyltransferase like): score 0.30; CTD; 1 papers
- TNFSF10 (TNF superfamily member 10): score 0.30; CTD; 1 papers
- INPP4B (inositol polyphosphate-4-phosphatase type II B): score 0.30; CTD; 1 papers
- DLEU2 (deleted in lymphocytic leukemia 2): score 0.30; CTD; 1 papers
- SYNGR1 (synaptogyrin 1): score 0.30; CTD; 1 papers
- RASGRP1 (RAS guanyl releasing protein 1): score 0.30; CTD; 1 papers
- IFI30 (IFI30 lysosomal thiol reductase): score 0.30; CTD; 1 papers
- GAS2L1 (growth arrest specific 2 like 1): score 0.30; CTD; 1 papers
- SEPTIN9 (septin 9): score 0.30; CTD; 1 papers
- EHMT2 (euchromatic histone lysine methyltransferase 2): score 0.30; CTD; 1 papers
- PIM2 (Pim-2 proto-oncogene, serine/threonine kinase): score 0.30; CTD; 1 papers
- PSIP1 (PC4 and SRSF1 interacting protein 1): score 0.30; CTD; 1 papers
- VSIG4 (V-set and immunoglobulin domain containing 4): score 0.30; CTD; 1 papers
- CHIC2 (cysteine rich hydrophobic domain 2): score 0.30; CTD; 0 papers
- EHD3 (EH domain containing 3): score 0.30; CTD; 1 papers
- ZBTB7A (zinc finger and BTB domain containing 7A): score 0.30; CTD; 1 papers
- CHMP5 (charged multivesicular body protein 5): score 0.30; CTD; 1 papers
- FXYD6 (FXYD domain containing ion transport regulator 6): score 0.30; CTD; 1 papers
- ASXL2 (ASXL transcriptional regulator 2): score 0.30; CTD; 1 papers
- ENAH (ENAH actin regulator): score 0.30; CTD; 1 papers
- KMT2C (lysine methyltransferase 2C): score 0.30; CTD; 1 papers
- BACH2 (BACH transcriptional regulator 2): score 0.30; CTD; 1 papers
- NSD1 (nuclear receptor binding SET domain protein 1): score 0.30; CTD; 0 papers
- BAALC (BAALC binder of MAP3K1 and KLF4): score 0.30; CTD; 1 papers
- VOPP1 (VOPP1 WW domain binding protein): score 0.30; CTD; 1 papers
- SPRY4 (sprouty RTK signaling antagonist 4): score 0.30; CTD; 1 papers
- AGRN (agrin): score 0.30; CTD; 1 papers
- MALAT1 (metastasis associated lung adenocarcinoma transcript 1): score 0.30; CTD; 1 papers
